Transcription factor: LIN54 (lin-54 DREAM MuvB core complex component)
Species: Homo sapiens
Database: ChEA3 tissue library, hematopoietic
Content: genes co-expressed with the factor in samples of this tissue

Co-expressed genes (300):
NENFP2, RP11-611O2.2, NBEAP1, HNRNPH3P1, RP11-215G15.4, CTD-2192J16.17, SKA1, CBLIF, CDC42P5, RP11-58H15.3, RP11-323I14__A.1, GPR155, MOGAT3, PTK6, MTCO2P27, GTF2F2P1, MTMR7, Z97634.3, SAMD5, TCF23, KLB, NPFFR1, DRAXIN, RP1-296G17.3, TAS2R4,
CA6, DENND2A, OTUD7B, SLC29A4, DYNLL1P1, SULT2A1, GLB1L3, GGT6, PRKN, GTF2IRD1, RNF207, PIGR, MAS1, SNX29P2, ZNF774, CHRNA2, PLA2G4C, ZIK1P1, SLC7A14, RP11-47I22.4, ADAM29, GALR1, DENND2C, SCIN, YWHAQP5,
TTC16, CHST6, CTRC, SLC51A, RPL5P12, MYH7B, AC016712.1, LONRF2, PRR19, RSPH10B2, CYP2B7P, CFAP74, RP11-831F12.4, TFAP4, GHR, POPDC1, PGBD5, HAP1, TCF19, HERC2P5, SLC9B1, ARHGEF4, RSPH10B, HERC2P8, ATP1B4,
STMND1, ZNF850, HAMP, FER1L4, RBM22P2, PRELP, PDE4C, RP11-77H9.1, RP11-454F8.2, SLC28A2, FRMPD1, ZNF19, SCN3B, PABIR3, CTC-543D15.1, LYRM7, SYNPO2L, FBXO27, RP11-339B9.1, RP11-44F14.1, LRRC74B, RRN3P1, KCNK3, TLCD2, ZNF843,
LASP1NB, SV2C, DELEC1, TRMT10B, COX18, NPTXR, GRAMD2A, LRRC74BNL, USHBP1, CCDC27, SSTR2, DDX25, CX3CL1, MAPT, CEP126, ZNF969P, TMEM78, TANGO6, RPL7P9, FGFR2, NOTO, P2RX5-TAX1BP3, HNRNPA1L3, ACOXL, CHDH,
ZNF382, BNIP3P28, PRR27, GSG1, ACTR3C, ZFP14, GRTP1, ODAD2, CIBAR1P2, ZNF737, SLC1A6, CTB-167G5.6, EEF1A1P11, DMAC2L, NPHS1, HMGB1, PRSS27, CTD-2192J16.15, PSPN, SLC30A2, AC073065.3, CFAP221, C2orf92, GALNT16, AC005176.2,
TUNAR, CCDC40, IQANK1, LGI1, HACE1, ZNF713, FGD5P1, ZFP42, RPLP0P1, CEP76, ANGPT4, CCDC38, AGBL1, DNAJC22, TAC4, RERG, PTGR2, AC110926.4, KIR3DX1, MANSC1, MARVELD3, EIF4E, FBXL20, FFAR2, XKR4,
PLPP2, DACT3, EYS, ABCB5, UGT1A7, CPT1C, RP11-322E11.1, IGHV5-78, CYP20A1, CLDN4, IPO5P1, RNF222, CTD-2206N4.4, ZNF793, RBL1, LGALS4, PLEKHH3, RAB42, SLC6A4, PGA3, RPL21P122, CELA2A, HTR3B, MPV17L, OTUD6A,
SNTG1, RP11-365D23.4, RFTN2, TSPAN10, AKR1D1, KSR2, RP11-484L7.1, SIX4, KLC3, PROSER3, RP11-617J18.1, RP11-749H20.3, SCRG1, KCNE4, NMNAT1, ZNF674, RP5-961K14.2, HCAR1, ANKRD40, EEF1A1P13, GPR83, MOBP, KCNC4, RPL7P23, RP11-266L9.1,
RP11-69L16.5, ART4, ONECUT3, CFTR, RARRES2P3, ARHGDIG, SLC25A42, RPL7P44, DCAF4, RGS9, TCEANC, RP11-1394O16.1, TACC2, CREB1, FFAR4, VSTM2A, AP4S1, BSND, RP11-2I17.1, IL12RB1, MACROD2, BCL2L15, CYP4F8, TMEM105, EXOC3L4,
AS3MT, AC092933.4, TMPRSS3, AP3M2, TNNT2, SHISAL2A, PCDHA5, PRELID3A, CA5A, RBFOX3, UQCRHL, GTF2IRD2, SUGT1, A1BG, KREMEN1, ZNF506, GIPR, CEP70, WDR93, MKRN9P, CSTL1, PNMA2, ELF3, HSPA4L, CLCN2,
TMEM130, MLIP, RP11-231P20.2, MEIOC, RP11-229P13.2, RP13-198D9.4, TYRO3, LINC03042, LIX1, LGSN, ALDH8A1, STK31, PLXDC1, TRIM73, NPIPB4, BMP7, KIRREL3, RP11-382D8.5, STAC2, NOS1, KCTD19, DCDC1, SLC60A2, SLC36A2, LLNLF-187D8.1
